semaphorin receptor binding
Homo sapiens, Harmonizome dataset GO Molecular Function Annotations 2025

Interacting selectively and non-covalently with semaphorin receptors. (Gene Ontology, GO_0030215)

Link: http://amigo.geneontology.org/amigo/term/GO:0030215
Set type: molecular function
Association: gene-molecular function associations from curated gene annotations
Measurement: association by literature curation

Genes (23):
SEMA6D, SEMA5A, SH3BP1, SEMA4F, SEMA4C, RIT2, SEMA4A, SEMA3B, SEMA3D, SEMA6A, PLXNB1, SEMA5B, SEMA4G, SEMA4D, SEMA3C, SEMA3E, SEMA3A, SEMA3G, SEMA6B, SEMA3F, SEMA4B, SEMA6C, SEMA7A
